Organism: Canis lupus familiaris
Source: Gene Ontology annotations
Aspect: cellular component
Evidence codes: IBA biological aspect of ancestor; IEA electronic annotation; ISS sequence or structural similarity

Genes annotated directly (7):
- AURKB (aurora kinase B): is active in, IBA
- CCDC66 (coiled-coil domain containing 66): located in, IEA; ISS
- EXOC7 (exocyst complex component 7): is active in, IEA
- LOC119867156 (aurora kinase B-like): is active in, IBA
- MITD1 (microtubule interacting and trafficking domain containing 1): colocalizes with, IBA; IEA | located in, IEA
- SPAST (spastin): colocalizes with, IEA | located in, IEA
- USP50 (ubiquitin specific peptidase 50): is active in, IBA

Genes annotated directly: located in, IEA (93):
- A0A8I3P5T9
- AFMID (arylformamidase)
- AGBL5 (AGBL carboxypeptidase 5)
- ANKRD54 (ankyrin repeat domain 54)
- ANLN (anillin, actin binding protein)
- ARL3 (ADP ribosylation factor like GTPase 3)
- ARL8B (ADP ribosylation factor like GTPase 8B)
- ASPM (assembly factor for spindle microtubules)
- ATXN10 (ataxin 10)
- CCDC124 (coiled-coil domain containing 124)
- CCDC69 (coiled-coil domain containing 69)
- CDCA8 (cell division cycle associated 8)
- CDK1 (cyclin dependent kinase 1)
- CENPE (centromere protein E)
- CENPF (centromere protein F)
- CEP44 (centrosomal protein 44)
- CHMP1A (charged multivesicular body protein 1A)
- CHMP2A (charged multivesicular body protein 2A)
- CHMP2B (charged multivesicular body protein 2B)
- CHMP3 (charged multivesicular body protein 3)
- CHMP4A (charged multivesicular body protein 4A)
- CHMP4C (charged multivesicular body protein 4C)
- CHMP7 (charged multivesicular body protein 7)
- CLIC4 (chloride intracellular channel 4)
- CTDP1 (CTD phosphatase subunit 1)
- DAPK3 (death associated protein kinase 3)
- DCDC1 (doublecortin domain containing 1)
- ECT2 (epithelial cell transforming 2)
- EML3 (EMAP like 3)
- EML4 (EMAP like 4)
- ENTR1 (endosome associated trafficking regulator 1)
- ERH (ERH mRNA splicing and mitosis factor)
- EXOC3 (exocyst complex component 3)
- GEM (GTP binding protein overexpressed in skeletal muscle)
- GNAI1 (G protein subunit alpha i1)
- GNAI3 (G protein subunit alpha i3)
- HNRNPU (heterogeneous nuclear ribonucleoprotein U)
- HSPA5 (heat shock protein family A (Hsp70) member 5)
- IQGAP1 (IQ motif containing GTPase activating protein 1)
- IST1 (IST1 factor associated with ESCRT-III)
- KATNA1 (katanin catalytic subunit A1)
- KATNAL1 (katanin catalytic subunit A1 like 1)
- KEAP1 (kelch like ECH associated protein 1)
- KIF14 (kinesin family member 14)
- KIF20A (kinesin family member 20A)
- KIF20B (kinesin family member 20B)
- KIF4A (kinesin family member 4A)
- LOC119866928 (cell division control protein 42 homolog)
- LOC119868838 (septin-2)
- LOC403934 (cell division cycle 42)
- LUZP1 (leucine zipper protein 1)
- LZTS2 (leucine zipper tumor suppressor 2)
- MAK (male germ cell associated kinase)
- MAP7D2 (MAP7 domain containing 2)
- MAPRE3 (microtubule associated protein RP/EB family member 3)
- MICAL1 (microtubule associated monooxygenase, calponin and LIM domain containing 1)
- MTCL2 (microtubule crosslinking factor 2)
- NAT10 (N-acetyltransferase 10)
- NEK2 (NIMA related kinase 2)
- NOAZFP (nucleolar atypical zinc finger)
- NUDC (nuclear distribution C, dynein complex regulator)
- OSGIN1 (oxidative stress induced growth inhibitor 1)
- PIK3C3 (phosphatidylinositol 3-kinase catalytic subunit type 3)
- PIN1 (peptidylprolyl cis/trans isomerase, NIMA-interacting 1)
- PKN1 (protein kinase N1)
- PKN2 (protein kinase N2)
- PKP4 (plakophilin 4)
- PLK1 (polo like kinase 1)
- PPP1CC (protein phosphatase 1 catalytic subunit gamma)
- PRC1 (protein regulator of cytokinesis 1)
- PSRC1 (proline and serine rich coiled-coil 1)
- QTRT1 (queuine tRNA-ribosyltransferase catalytic subunit 1)
- RALA (RAS like proto-oncogene A)
- RALB (RAS like proto-oncogene B)
- RCC2 (regulator of chromosome condensation 2)
- SAFB (scaffold attachment factor B)
- SCCPDH (saccharopine dehydrogenase (putative))
- SEPTIN1 (septin 1)
- SEPTIN12 (septin 12)
- SEPTIN7 (septin 7)
- SHCBP1 (SHC binding and spindle associated 1)
- SIRT2 (sirtuin 2)
- SPART (spartin)
- SSH1 (slingshot protein phosphatase 1)
- SSNA1 (SS nuclear autoantigen 1)
- SVIL (supervillin)
- TBCK (TBC1 domain containing kinase)
- TTC28 (tetratricopeptide repeat domain 28)
- TXNDC9 (thioredoxin domain containing 9)
- UVRAG (UV radiation resistance associated)
- VPS37B (VPS37B subunit of ESCRT-I)
- VPS4A (vacuolar protein sorting 4 homolog A)
- ZFYVE19 (zinc finger FYVE-type containing 19)

Genes annotated directly: is active in, IBA | located in, IEA (18):
- ALKBH4 (alkB homolog 4, lysine demethylase)
- AURKC (aurora kinase C)
- CEP126 (centrosomal protein 126)
- CEP55 (centrosomal protein 55)
- HEPACAM2 (HEPACAM family member 2)
- INCENP (inner centromere protein)
- JTB (jumping translocation breakpoint)
- KLHDC8B (kelch domain containing 8B)
- LOC100684931
- MAP10 (microtubule associated protein 10)
- MPLKIP (M-phase specific PLK1 interacting protein)
- MTCL1 (microtubule crosslinking factor 1)
- RAB11FIP3 (RAB11 family interacting protein 3)
- RAB11FIP4 (RAB11 family interacting protein 4)
- RACGAP1 (Rac GTPase activating protein 1)
- TEX14 (testis expressed 14, intercellular bridge forming factor)
- USP8 (ubiquitin specific peptidase 8)
- ZFYVE26 (zinc finger FYVE-type containing 26)

Genes annotated directly: colocalizes with, IEA (4):
- ABRAXAS2 (abraxas 2, BRISC complex subunit)
- CYLD (CYLD lysine 63 deubiquitinase)
- FLCN (folliculin)
- PDXP (pyridoxal phosphatase)

Genes annotated directly: located in, ISS; IEA (5):
BIRC5, GNAI2, CDC42, RAB8A, RHOA

Further genes annotated to more specific terms (8):
NUP62, PDCD6IP, EXOC6, EXOC2, CNTRL, KIF23, MICAL3, EXOC1

GO term: midbody
A thin cytoplasmic bridge formed between daughter cells at the end of cytokinesis. The midbody forms where the contractile ring constricts, and may persist for some time before finally breaking to complete cytokinesis.
Identifier: GO:0030496
Parent terms: is a cellular anatomical structure
Child terms with annotated genes: Flemming body (13)
